ZNF761 (zinc finger protein 761)
Homo sapiens, ChEA3 tissue library, cervix

Content: genes co-expressed with the factor in samples of this tissue

Co-expressed genes (300):
VXN, FGD5, UHRF2P1, MALRD1, GBGT1, CCDC192, NUDT7, ELN, AC243587.1, HMGN2P5, FAM153A, RPL23AP87, ACSM3, RUNDC3A, LINC00674, ATP2C2, UPK1A, ACYP2, MRPS31P5, BEND7, GALNT16, FER1L5, BMS1P17, LCE3A, UBE2Q2P2,
RP13-644M16.4, PRSS3P2, VN1R40P, RP11-74M13.6, VN1R34P, TRBV11-3, IGKV1-35, RP11-179A10.3, OR10G2, FAM166AP4, OR1R1, RSU1P2, RP11-368M16.7, CLSTN2, ZNF154, AC007237.2, MTLN, USP17L1, FRG1HP, TRAJ54, CHFR, ASRGL1, ARSLP1, CTD-2331H12.8, OR2AT1P,
RP11-143N13.4, OR7E140P, OR51C1, AAMDC, VENTXP7, RP11-568K15.1, AC087499.9, RP11-132M7.2, AC171558.1, RP11-1267H10.4, DEFA5, GTF2IP12, SLC30A5, ZFP90, RP11-294C11.1, CYP4A27P, R3HDM2, CH17-212P11.5, OR8B10P, RP11-502F1.2, PRICKLE2, MED28P8, OR5AH1P, LILRP2, RP11-351O2.2,
RP11-294C11.11, TPTEP1, RP11-294C11.3, KCNE3, CTD-3088G3.8, KIF27, BRWD1P2, CLCP1, CTD-2302A16.2, OR4N3P, PLA2G15, RP11-212D3.2, CLCA1, CCND2P1, AC007327.6, BMS1P3, OVOL1, RP11-294C11.9, PGCKA1, ZFP92, OR5H6, SAA2, IQANK1, ZNF550, AC171558.2,
RPL13, VN1R37P, RP11-241I20.4, BMS1P7, FAM25A, RP11-322N21.2, AC108938.5, NXF2, LMCD1, TP53TG3D, KIZ, AC244489.1, RP11-1223D19.2, FXYD6, RP11-583F24.7, RP11-241I20.5, TRAJ37, UGT2B7, RP11-204M4.2, LCE3D, IFT38, TRBV11-1, CYP4F25P, GLYATL1P2, GLYATL1P1,
RP11-1036E20.7, RP11-403I13.4, ADH1A, CAPN3, YTHDF3, KRT2, SPTLC1P1, RP13-228J13.10, RP11-266K4.1, RP1-37E16.12, SERHL2, OR7E101P, RP4-614O4.11, SMIM10L2A, CH17-13I23.3, FAM90A1, SPINK7, FAM25BP, TEX26, OR5BA1P, SYT14P1, SAA1, FAM90A26, RP11-218C23.1, CA3,
CCDC179, GLUD2, RP11-211N8.3, CSNK2A3, ZC3H6, CTD-2666L21.1, DEFB109D, BMS1P21, SLC18A2, RP11-522B15.6, R3HDM2P1, CSPG4P5, H3C6, TDH, HMGN2P15, UBE2Q2P11, ACSM1, DPYS, AC096579.13, ZNF729, RFLNA, NTF3, DEFB109A, DEFA6, RP11-301M17.1,
RP11-182J1.14, TRIM26BP, H3-7, RP11-262H14.11, RP11-505K9.4, GPAA1P1, CFAP47, RP11-15B24.3, RP11-119J18.1, AC055876.1, TRBV27, MGAM2, UGT2A3, CDX1, SAA2-SAA4, UBE2Q2P6, DEFB109B, MYCN, CLDN34, ACSM5P1, FXYD6-FXYD2, RP11-433C9.3, RP4-809F18.1, ZNF705A, PTP4A1P6,
NUS1P2, CTD-2285G11.1, ADH1C, HSFY2, RP11-113C12.4, ERLEC1P1, PRSS2, ACR, LINC02881, REG3A, RNF186, PPP1R2P2, SRD5A2, FAM187B2P, OR2A1, RP11-100G15.10, ANKRD62P1, RP11-481L19.3, OR52V1P, OR5BT1P, ADIPOQ, MRPL42P4, RSU1P3, MUC22, RP11-369J21.13,
TNNI3K, H3P4, RP11-1223D19.1, LINC02572, RP11-848P1.9, FMO2, RP11-73B2.6, RP11-848G14.2, GLUD1P6, PPP1R2P1, PGAM2, CADM3, GUCY2C, ZNF727, DLGAP2, ANTXRLP1, IGKJ3, TRGV1, IGKJ2, IGKJ1, RP11-65B7.2, IGKJ4, NPIPA8, SFTA2, GXYLT1P4,
ACSM5, GPR79P, RP11-741G21.1, TMEM238L, FAM90A12, RNASE4, UBE2Q2P16, PGBD4P3, ACOT6, FIGNL2, PNOC, MRPL35P3, AC023908.1, PPP1R2B, RP11-403I13.9, LDC1P, ZCCHC18, RP11-553K23.2, RP11-382B18.5, INHCAP, CYP4F24P, RP11-844P9.2, PARP4P3, PRAC2, RP11-613H2.1,
XKR7, RP11-885B4.2, PRSS51, FAM3D, CEACAM20, GCSHP3, AC016582.2, HCG22, IDSP1, RP13-210D15.9, RP6-24A23.6, TEX21P, WEE2, RP1-131F15.2, PAH, THBS4, ZNF839, RP11-303G3.6, TRGV2, SHISA6, TPTE2P1, RP11-98L12.2, TSSK1B, FAM238A, RP11-340E6.1
